rno-miR-155-3p
Rattus norvegicus, miRDB v6.0

Method: targets predicted by MirTarget, scored from 50 to 100; a score above 80 is most likely real

Predicted targets, score 80 to 90 (14):
- Zfand5 (zinc finger AN1-type containing 5)
- Atp1a1 (ATPase Na+/K+ transporting subunit alpha 1)
- Polr3k (RNA polymerase III subunit K)
- Flt1 (Fms related receptor tyrosine kinase 1)
- Zfyve16 (zinc finger FYVE-type containing 16)
- Mbd3 (methyl-CpG binding domain protein 3)
- Sord (sorbitol dehydrogenase)
- Glyatl1 (glycine-N-acyltransferase-like 1)
- Polr2g (RNA polymerase II subunit G)
- Polr1f (RNA polymerase I subunit F)
- Oxr1 (oxidation resistance 1)
- Kctd1 (potassium channel tetramerization domain containing 1)
- Efemp1 (EGF-like fibulin extracellular matrix protein 1)
- Fam219a (family with sequence similarity 219, member A)

Predicted targets, score 90 to 100 (1):
Sntb1
